# urocanate hydratase activity

Organism: Homo sapiens
Source: Gene Ontology annotations
Aspect: molecular function
Evidence codes: IBA biological aspect of ancestor; IDA direct assay; IEA electronic annotation

Catalysis of the reaction: 4-imidazolone-5-propanoate + H+ = trans-urocanate + H2O.

Genes annotated directly (1):
- UROC1 (urocanate hydratase 1): enables, IDA PMID:19304569; IEA; IBA

Identifier: GO:0016153
Parent terms: is a hydro-lyase activity
